# oxidoreductase activity, acting on paired donors, with incorporation or reduction of molecular oxygen, reduced ascorbate as one donor, and incorporation of one atom of oxygen

Organism: Mus musculus
Source: Gene Ontology annotations
Aspect: molecular function
Evidence codes: IBA biological aspect of ancestor; IEA electronic annotation

Catalysis of an oxidation-reduction (redox) reaction in which hydrogen or electrons are transferred from reduced ascorbate and one other donor, and one atom of oxygen is incorporated into one donor.

Genes annotated directly (4):
- Pam (peptidylglycine alpha-amidating monooxygenase): enables, IEA
- Moxd1 (monooxygenase, DBH-like 1): enables, IEA; IBA
- Dbh (dopamine beta hydroxylase): enables, IEA
- Moxd2 (monooxygenase, DBH-like 2): enables, IEA; IBA

Identifier: GO:0016715
Parent terms: is a monooxygenase activity; is a oxidoreductase activity, acting on paired donors, with incorporation or reduction of molecular oxygen
Child terms with annotated genes: dopamine beta-monooxygenase activity (3); peptidylglycine monooxygenase activity (1)
